cyclin B1-CDK1 complex
Sus scrofa, Gene Ontology annotations

A protein complex consisting of cyclin B1 and cyclin-dependent kinase 1 (CDK1). Cyclins are characterized by periodicity in protein abundance throughout the cell cycle. Cyclin-dependent kinases represent a family of serine/threonine protein kinases that become active upon binding to a cyclin regulatory partner.

Identifier: GO:0097125
Parent terms: is a cyclin-dependent protein kinase holoenzyme complex
Aspect: cellular component
Evidence codes: IEA electronic annotation

Genes annotated directly (1):
- CDK1 (cyclin dependent kinase 1): part of, IEA
